Organism: Mus musculus
Source: Enrichr library Allen Brain Atlas
Set type: genes expressed above or below the brain average in a brain structure
Resource: http://www.brain-map.org/

Up-regulated or higher (301):
Slc3a2, Dkk3, Pak1ip1, Grk5, Plpp7, Ier5l, Grm8, Lgals12, Spred1, C17ORF50, Dusp6, Nr4a1, Ogfod2, Gpat4, C9ORF131, Gabrr1, Pbld1, Tbpl2, Ubap2, Ing2, Ndst3, Tmem74, Mmp17, Csrnp3, Wipf2,
Wdr48, Ifrd1, Lsm12, Smyd1, Uspl1, Ndufb9, Aicda, Klhl34, Cyb5r4, Ddx50, Ephb6, Pnpla5, Aldh1a3, Cd72, Rxfp1, Sqle, Or4e2, Smc6, Ubtd2, Hivep1, Myl4, Zmynd15, C4ORF46, Ppwd1, KIAA1279,
Csn2, Ncbp2, Eif2b5, Prickle1, Doc2a, Cenpk, Creg2, Sft2d1, Cdk2ap2, S100a6, Satb2, Gstm1, C1d, Nos3, Gng12, Npc1l1, Dgcr8, Cdh11, Lingo1, Lactb2, Mga, Nudt16, Cdk13, Itpa, Csmd1,
Dok7, Mtmr6, Arhgap25, Satb1, Ankrd1, Wdr45, Ncoa5, Psme4, Nr1h4, Tox, Copz1, C17ORF96, Cyp17a1, Smpd1, Hephl1, Slc25a29, Zpbp, Reg4, Naa15, Gcat, Armc1, Ube2o, Ldb2, Atad1, Phka2,
Fcer1a, Phf5a, Bank1, Pim3, Psmb4, Tbk1, Ppara, Rgs9bp, Eif2s2, Dapp1, Secisbp2, Fosb, Tfam, Gfra2, Arhgap1, Vapa, Grm3, Yipf1, Nhlh1, Dnaaf5, Higd1c, Crkl, Gbx1, Sulf2, Asnsd1,
Ppid, Frat1, Heg1, Brd1, Grm2, Rbbp6, Snw1, Capn5, Cd36, Dennd1a, Efna4, Neurog2, Slc11a1, Maf1, Mtmr12, Mettl1, Wipi2, Tctn2, Nlgn1, Myo1h, Tbr1, Hipk3, C19ORF53, Ube2d1, Ric8a,
Usp15, Arid5a, Tpd52, Kcnh7, Eef1d, Aco1, Psd3, Spock1, Calhm5, Slc35a5, Tmem64, Nmrk2, Dedd, Nxph2, Morn1, Shisa5, Fabp3, Spg7, Yy1, Nhp2, Mmrn1, Ralgapb, B3galt1, Npnt, Farp1,
Il10, Rfx1, Cog3, Rnpep, Rab20, Kctd3, Chn1, Ly6d, Gabpa, Epor, Trak2, Trim32, Stx7, Lyst, Kat14, Tfr2, Mcoln1, Osbpl3, Sh2d6, Hspbp1, Tmem63c, Rapgef5, R3hdml, Psmb6, Spire1,
Polr2f, Mical2, Ptprk, Acmsd, Chsy3, Syngr1, Pmpca, Memo1, Ube2d3, Far1, Ptchd1, Pak6, Ankrd39, St6gal2, Cdipt, Pmepa1, Bak1, Serpinf2, Rxrg, St3gal5, Serinc4, Kbtbd12, Hivep2, Alpk1, Gata1,
Art3, Fgf4, Asb1, H2ac15, Ss18, Afap1l1, Ddx3y, Gnl2, Rbm45, Dusp7, Zbtb7b, Ube2e3, Otos, Igsf9b, Sirpb1a, Cxxc4, Zmym2, Srpx, Prdm6, Smyd3, Rnase9, Ccdc125, Armc2, Usp37, Trib1,
Keap1, Noto, Ltk, Polr1d, Nudt18, Eif2s1, Lamc2, Msl3, Fxyd7, C2ORF72, Zfp365, Zbtb1, Prdm1, Decr2, Ddit3, P2rx1, ZNF205, KIAA2026, Hcfc2, Vps26b, Ints8, Gpr146, Rab26, KIF4A, Rtf1,
TAS2R10, Atl1, Lama4, Fam117b, Septin8, Btn2a2, Ncor1, Crebbp, Rnf114, Hip1r, Fbxo11, ZNF502, Marchf3, Adra1d, Slc1a2, Ctdp1, Tbc1d24, Vps4b, Hivep3, Ly9, Arl14, Mgat4b, Pla2g6, Wbp2, Frmpd4,
Mbip

Down-regulated or lower (300):
Tmem150b, Tmem120b, Tmco4, Capn9, Tns1, Spry1, Nutf2, Vat1, Sall1, Lmbr1l, Ghsr, Cited1, Foxd3, Gmip, Tnk1, Aif1l, Galk1, Pik3r4, Ciao1, Rhbdf2, Slc22a5, Nkpd1, Ece2, Aga, Ptgis,
ZNF35, Ldoc1, Npffr2, Myh14, Rpl35a, Zfp92, Ube2r2, Esrp2, Tmem167, Cyp26a1, Slc16a14, Rps13, Rxfp4, Plk1, Cdh22, Pskh1, Slc12a7, Dach2, Stat5b, Ap4b1, Mex3a, Hlcs, Igf2bp3, Arhgap22, Eps15l1,
Ackr5, Slc19a2, Dmrt3, Mrps12, Cd8b1, Fam178b, Wdr18, Tgif1, Rgs1, C1ql4, Cysltr1, P2ry2, Hoxc11, Oaz2, Dqx1, Brs3, Fkbp14, Pou2af1, Mc1r, C16ORF92, Islr, Slc45a3, Pla2g7, Atf3, Tmc5,
Cdhr1, C10ORF10, Dse, Lig1, Alkbh5, Gja3, Lama1, Prokr2, Lhx4, Crot, Calb2, Adgrv1, Serpina5, Parp16, Rbm8a, Adgrg2, C1ORF100, H1f2, Drd5, Adamtsl4, Micos10, Rec8, Slc7a6os, Ptgir, Acads,
Lipi, Lgals8, Rabep2, Aoah, Galr1, Lrch4, Abcb4, Marchf2, Mmp19, Ubxn8, Spon2, Zfp750, Nts, Dcdc2a, Cmtm7, Gngt2, Kank4, Arhgap24, Pkp1, Celsr1, Klhl15, Mucl3, Cep350, Esyt3, LOC100652824,
Ppcs, Slfnl1, Tmem205, Cdc45, Gins4, Hsd3b2, Txk, Hmox1, Cdk5, C8ORF82, Trh, Immp2l, Ifng, Rbm47, Zfp423, Dmc1, Atp8b3, Jam2, Zfp202, Kifc1, Adrb2, Tekt1, Ms4a5, Cd226, Slc26a6,
Mtus1, Slitrk6, Cnpy1, Ptgr2, Gpld1, Slc29a1, C14ORF37, Eml6, Cldn10, Ecel1, Spink5, Fshb, Carns1, Spp2, Mcf2, Tmc3, Slc4a9, Epha8, Abca1, Romo1, Ssbp1, Lrrc52, Fgb, Als2cl, Stard9,
C10ORF76, Foxj3, Gckr, Bcl7c, MGC50722, Cntd1, Greb1, Prmt7, Plscr5, Gtf2a1, Vwa1, Ube2f, C1ORF116, Etfrf1, Atpaf2, C6ORF118, Cyp2s1, Tbx19, Phkb, Gal3st4, Slc6a11, Ndst4, Ttc22, Fsd1l, C3,
Igf2bp2, C11ORF53, Jaml, Triobp, Fgl2, Tpp1, Nrsn2, Ptafr, Ttll3, Col9a1, Fbln1, Sox21, Ca14, Isl1, Poc5, Haus8, Fgd5, Tapbp, Tyw1, S100a9, Gpx1, Mybph, Fam199x, Orc3, Clcnka,
Shkbp1, Kcna7, Sema3f, Nlrx1, Peg10, Rem1, Dach1, Uts2r, Krt13, Slc41a3, Prrg4, Cpa1, Ublcp1, Adcy4, Timm50, Dnlz, Fasl, OR51T1, Pnpla3, Tfap2b, Pdcd11, Prr5l, Znhit6, Eaf1, Hc,
S1pr2, Itih2, Fbxw10, Rab30, Wdr31, Topbp1, Dpf3, Tbrg4, Pctp, Tfap4, Gdpd2, Nif3l1, Card9, Bambi, Esco2, Rpl37, Dbf4, Wnt4, Megf11, Cachd1, Tacr3, Nxph4, Rbms3, Aifm2, Lim2,
Birc7, Ccdc137, Pappa, Tas2r139, Tex101, Apeh, Peli3, Dbi, Inpp4b, Commd5, Kif26b, Gja8, Dppa5a, Il6st, Crtap, Ltbp3, C1ORF35, ZNF174, Dtx3l, Dpf2, Rab37, Med31, Prrx2, Dis3l, Irgm1

Set: Anterior cingulate area, ventral part
